GESTRINONE
Homo sapiens, Probes & Drugs

Targets (16):
- AR (androgen receptor): antagonist; biochemical pActivity 7.36
- PDE3A (phosphodiesterase 3A): biochemical pActivity 5.54
- SHBG (sex hormone binding globulin): antagonist; biochemical pActivity 8.11
- ESR1 (estrogen receptor 1): agonist, antagonist; biochemical pActivity 5.21
- SLC6A4 (solute carrier family 6 member 4): biochemical pActivity 7.48
- HTR2B (5-hydroxytryptamine receptor 2B): cellular pActivity 4.62
- PGR (progesterone receptor): agonist, antagonist; biochemical pActivity 7.0
- PDE4D (phosphodiesterase 4D): biochemical pActivity 5.39
- ADORA3 (adenosine A3 receptor): biochemical pActivity 4.66
- GABRA1 (gamma-aminobutyric acid type A receptor subunit alpha1): biochemical pActivity 5.06
- NR3C1 (nuclear receptor subfamily 3 group C member 1): antagonist; biochemical pActivity 8.0
- SLC6A3 (solute carrier family 6 member 3): biochemical pActivity 4.6
- ADRA2A (adrenoceptor alpha 2A): cellular pActivity 4.96
- OPRK1 (opioid receptor kappa 1): biochemical pActivity 4.64
- GNRHR (gonadotropin releasing hormone receptor): antagonist
- NR1I2 (nuclear receptor subfamily 1 group I member 2): biochemical pActivity 5.0
